embryonic skeletal joint development
Canis lupus familiaris, Gene Ontology annotations

The process, occurring during the embryonic phase, whose specific outcome is the progression of the skeletal joints over time, from formation to mature structure.

Identifier: GO:0072498
Parent terms: is a embryonic skeletal system development
Child terms with annotated genes: embryonic skeletal joint morphogenesis (4)
Aspect: biological process
Evidence codes: IEA electronic annotation

Genes annotated directly (1):
- OSR1 (odd-skipped related transcription factor 1): involved in, IEA

Further genes annotated to more specific terms (3):
CTNNB1, HOXC11, NOG
